# ALG10B

Organism: Homo sapiens
Source: miEAA, miRTarBase mature

microRNAs (75):
hsa-let-7a-3p hsa-let-7b-3p hsa-let-7f-1-3p hsa-miR-1255a hsa-miR-1255b-5p hsa-miR-1261 hsa-miR-1273h-5p hsa-miR-146a-5p hsa-miR-146b-5p hsa-miR-149-3p hsa-miR-1827 hsa-miR-186-5p hsa-miR-188-3p hsa-miR-190a-3p hsa-miR-192-5p hsa-miR-26a-5p hsa-miR-300 hsa-miR-30b-3p hsa-miR-30c-1-3p hsa-miR-30c-2-3p hsa-miR-3122 hsa-miR-3133 hsa-miR-3688-5p hsa-miR-3689a-3p hsa-miR-3689b-3p
hsa-miR-3689c hsa-miR-381-3p hsa-miR-3913-5p hsa-miR-3929 hsa-miR-433-5p hsa-miR-4433a-3p hsa-miR-4478 hsa-miR-450a-1-3p hsa-miR-4649-3p hsa-miR-4666a-3p hsa-miR-4722-5p hsa-miR-4728-5p hsa-miR-4729 hsa-miR-4733-5p hsa-miR-4768-3p hsa-miR-4775 hsa-miR-4786-5p hsa-miR-4790-3p hsa-miR-4794 hsa-miR-483-5p hsa-miR-485-5p hsa-miR-5011-5p hsa-miR-544b hsa-miR-5696 hsa-miR-590-3p
hsa-miR-6089 hsa-miR-6513-5p hsa-miR-664a-5p hsa-miR-665 hsa-miR-6744-5p hsa-miR-6746-5p hsa-miR-6771-5p hsa-miR-6772-5p hsa-miR-6779-5p hsa-miR-6780a-5p hsa-miR-6785-5p hsa-miR-6788-5p hsa-miR-6799-5p hsa-miR-6808-5p hsa-miR-6849-3p hsa-miR-6883-5p hsa-miR-6884-5p hsa-miR-6893-5p hsa-miR-7106-5p hsa-miR-7153-5p hsa-miR-7160-5p hsa-miR-887-5p hsa-miR-891a-3p hsa-miR-940 hsa-miR-98-3p
